Regulator (lncRNA or gene): LINC00312 (long independently transcribed non-coding RNA 312)
Species: Homo sapiens
Database: LncTarD

Positively regulated targets (2):
- CDH1 (cadherin 1): Breast cancer, ceRNA(miR-9), cell proliferation(-);colony formation(-);cell migration(-);cell invasion(-); PMID 31894332
- YBX1 (Y-box binding protein 1): Oral submucous fibrosis, cell viability(+); PMID 32340273

Negatively regulated targets (4):
- AKT1 (AKT serine/threonine kinase 1): Thyroid cancer, cell proliferation(-);cell invasion(-);PI4K/AKT signaling pathway(-); PMID 29969438
- miR-197-3p: Thyroid cancer, cell migration(-);cell invasion(-); Urinary bladder cancer, sponge, cell migration(-);cell invasion(-); PMID 28539331, 27631965
- PI3K: Thyroid cancer, cell proliferation(-);cell invasion(-);PI3K/AKT signaling pathway(-); PMID 29969438
- PRKDC (protein kinase, DNA-activated, catalytic subunit): Nasopharynx carcinoma, MRN/ATM/CHK2 signaling pathway(-);ATR/CHK1 signaling pathway(-); PMID 33431817
